microRNA set: GO0050688 regulation of defense response to virus
Species: Homo sapiens
Database: miEAA, miRWalk GO mature

microRNAs (6):
- hsa-miR-335-5p
- hsa-miR-26b-5p
- hsa-let-7b-5p
- hsa-miR-1-3p
- hsa-let-7e-5p
- hsa-miR-30a-5p
